# histone acetyltransferase activity

Organism: Nakaseomyces glabratus CBS 138
Source: Gene Ontology annotations
Aspect: molecular function
Evidence codes: IEA electronic annotation; IMP mutant phenotype

Catalysis of the reaction: L-lysyl-[histone] + acetyl-CoA = N6-acetyl-L-lysyl-[histone] + CoA + H+.

Genes annotated directly (5):
- ADA2 (chromatin-binding transcription regulator ADA2): contributes to, IMP PMID:36715154
- ADA3: contributes to, IMP PMID:36715154
- CAGL0D05786g: enables, IEA
- GCN5 (histone acetyltransferase GCN5): contributes to, IMP PMID:36715154
- SGF73 (deubiquitination module subunit SGF73): contributes to, IMP PMID:37844959

Further genes annotated to more specific terms (2):
CAGL0J03696g CAGL0L09042g

Identifier: GO:0004402
Synonyms: histone acetylase activity; histone lysine acetyltransferase activity
Parent terms: is a protein-lysine-acetyltransferase activity; is a histone modifying activity
Child terms with annotated genes: histone H3 acetyltransferase activity (3); histone H4 acetyltransferase activity (1)
